# regulation of clathrin coat assembly

Organism: Gallus gallus
Source: Gene Ontology annotations
Aspect: biological process
Evidence codes: IEA electronic annotation

Any process that modulates the frequency, rate or extent of clathrin coat assembly.

Genes annotated directly (2):
- DNAJC6 (DnaJ heat shock protein family (Hsp40) member C6): involved in, IEA
- GAK (cyclin G associated kinase): involved in, IEA

Further genes annotated to more specific terms (1):
HIP1R

Identifier: GO:1905443
Synonyms: regulation of clathrin cage assembly
Parent terms: is a regulation of protein-containing complex assembly
Regulates: regulates clathrin coat assembly
Child terms with annotated genes: positive regulation of clathrin coat assembly (1)
